Disease: Salla disease
Species: Homo sapiens
Database: GenCC gene-disease validity submissions
Identifier: MONDO:0011449

Genes (1):
- SLC17A5 (solute carrier family 17 member 5): strong (autosomal recessive, Genomics England PanelApp); definitive (autosomal recessive, Myriad Women's Health); supportive (autosomal recessive, Orphanet) PMID:20301643; strong (autosomal recessive, PanelApp Australia) PMID:10581036 PMID:10947946; 1 more
